Organism: Schizosaccharomyces pombe
Source: PomBase single-locus phenotype annotations

Genes whose perturbation gives this phenotype (3):
- end4 (clathrin adaptor End4): end4-delta-(1-852) (partial_amino_acid_deletion, Not assayed or wild type, microscopy) PMID:35024575
- msp1 (dynamin family GTPase Msp1): msp1deltaMIS (partial_amino_acid_deletion, Overexpression, Other) PMID:15710398
- ras1 (GTPase Ras1): ras1-C215A (amino_acid_mutation, Overexpression, microscopy) PMID:36650056

Further genes annotated to more specific terms (127):
- rps23 (40S ribosomal protein uS12)
- npr2 (Npr2/3 complex subunit Npr2)
- pos1 (protein Pos1)
- cut1 (separase)
- epr1 (ATPase co-chaperone protein)
- scd2 (Cdc42 GTPase complex scaffold subunit Scd2)
- ste20 (target of rapamycin complex 2 subunit ste20)
- vps35 (retromer complex subunit Vps35)
- cwh43 (glycosylceramide biosynthesis protein)
- mid1 (anillin-related medial ring protein Mid1)
- npr3 (Npr2/3 complex subunit Npr3)
- plo1 (Polo kinase Plo1)
- cdc17 (ATP-dependent DNA replication ligase Cdc17)
- hub1 (ubiquitin-like protein modifier Hub1)
- ccq1 (shelterin complex HEAT repeat subunit Ccq1)
- trz1 (3' tRNA-processing endonuclease tRNAse Z L2 Trz1)
- bgs1 (primary septum and spore wall linear 1,3-beta-glucan synthase catalytic subunit Bgs1)
- sla1 (La-motif domain-containing protein)
- duc1 (protein duc1)
- apl1 (AP-2 adaptor complex subunit Apl1)
- top2 (DNA topoisomerase II)
- rng10 (protein Rng10)
- pap1 (DNA-binding transcription factor, oxidative stress-responsive Pap1/Caf3)
- apm1 (AP-1 complex subunit mu)
- ghs2 (glucosidase)
- gtr1 (Gtr1/RagA G protein Gtr1)
- mcm4 (MCM DNA helicase complex subunit Mcm4)
- snx3 (sorting nexin Snx3)
- rga7 (Rho-type GTPase-activating protein Rga7)
- mmf1 (mitochondrial matrix protein, YjgF family protein Mmf1, reactive intermediate imine deaminase A homolog Mmf1)
- byr2 (MAP kinase kinase kinase Byr2)
- pol1 (DNA-directed DNA polymerase alpha catalytic subunit POL1)
- fep1 (Fe-sensing transcription factor Fep1)
- lsk1 (P-TEFb-associated cyclin-dependent protein kinase Lsk1)
- cta4 (P-type calcium transport ATPase Cta4)
- hus5 (small ubiquitin-like modifier-conjugating enzyme Hus5)
- mac1 (protein Mac1)
- hsp104 (heat shock protein Hsp104)
- vps5 (retromer complex subunit Vps5)
- rad21 (mitotic cohesin complex non-SMC subunit Rad21)
- vps17 (retromer complex subunit Vps17)
- mei2 (RNA-binding protein Mei2)
- trz2 (3'-tRNA-processing endonuclease Trz2)
- swi3 (replication fork protection complex subunit Swi3)
- meu17 (glucan-alpha-1,4-glucosidase)
- orb6 (serine/threonine protein kinase Orb6)
- yip11 (SMN complex subunit Yip11/Gem2)
- sec3 (exocyst complex subunit Sec3)
- apl3 (AP-2 adaptor complex subunit Alp3)
- gms1 (Golgi UDP-galactose transmembrane transporter Gms1)
- mcm7 (DNA replication licensing factor Mcm7)
- myo2 (myosin II heavy chain myo2)
- bgs3 (cell wall 1,3-beta-glucan synthase catalytic subunit Bgs3)
- cyr1 (adenylate cyclase)
- rrp2 (DNA translocase/ SUMO-targeted ubiquitin ligase E3)
- hsk1 (Dbf4(Dfp1)-dependent protein kinase Hsk1)
- cbf12 (DNA-binding transcription factor, CBF1/Su(H)/LAG-1 family Cbf12)
- cut15 (karyopherin alpha Cut15)
- gad8 (serine/threonine protein kinase (AGC family) Gad8)
- opy1 (protein opy1)
- ric1 (Rab-specific(Ryh1/Ypt6) Ric1-Rgp1 guanyl-nucleotide exchange factor subunit Ric1/Sat4)
- cbf11 (DNA-binding transcription factor, CBF1/Su(H)/LAG-1 family Cbf11)
- kin1 (MARK/PAR-1 kinase Kin1)
- mmi1 (YTH family RNA-binding protein Mmi1)
- smn1 (SMN complex subunit Smn1/Gem1)
- ctr4 (Cu(2+) transporter complex subunit Ctr4)
- gtr2 (RagC/D GTPase Gtr2)
- fsv1 (SNARE Stx8)
- fim1 (fimbrin)
- spa2 (GTPase-activating protein)
- cpc2 (40S ribosomal protein RACK1)
- imp1 (importin alpha family nuclear import signal receptor adaptor Imp1)
- apl4 (AP-1 complex subunit gamma)
- csi1 (protein Csi1)
- mcm6 (MCM DNA helicase complex subunit Mcm6)
- dsk1 (SR protein-specific kinase Dsk1)
- moc3 (DNA-binding transcription factor Moc3)
- sty1 (mitogen-activated protein kinase Sty1)
- int6 (translation initiation factor)
- saf5 (protein saf5)
- ctr5 (Cu transporter complex subunit Ctr5)
- nro1 (protein Nro1)
- mid2 (septin ring organizing protein)
- cut8 (nuclear proteasome tethering factor Cut8)
- tsc2 (Rheb GAP, tuberin Tsc2)
- chc1 (clathrin heavy chain Chc1)
- ump1 (proteasome maturation factor Ump1)
- rho1 (Rho family GTPase Rho1)
- ddb1 (protein Ddb1)
- erg5 (C-22 sterol desaturase Erg5)
- erg4 (C-24(28) sterol reductase Erg4)
- slf1 (protein Slf1)
- erh1 (protein erh1)
- moe1 (translation initiation factor eIF3d)
- ksg1 (serine/threonine protein kinase Ksg1)
- apl2 (AP-1 adaptor complex beta subunit Apl2)
- rga6 (Rho-type GTPase-activating protein Rga6)
- vps10 (vacuolar protein sorting receptor vps10)
- pcr1 (DNA-binding transcription factor Pcr1)
- rng2 (IQ motif containing GTPase activating protein)
- any1 (arrestin-related substrate adaptor Any1)
- tor1 (TORC2 serine/threonine protein kinase Tor1)
- emp46 (lectin family glycoprotein receptor)
- erg6 (sterol 24-C-methyltransferase Erg6)
- ync13 (Munc family exocytic/endocytic regulator Ync13)
- its3 (1-phosphatidylinositol-4-phosphate 5-kinase)
- alp7 (kinetochore-associated protein Alp7)
- pkd2 (plasma membrane TRP-like calcium ion channel Pkd2)
- cdr2 (serine/threonine protein kinase Cdr2)
- erg2 (C-8 sterol isomerase Erg2)
- tea4 (tip elongation aberrant protein Tea4)
- rec10 (meiotic recombination protein Rec10)
- spd1 (ribonucleotide reductase (RNR) inhibitor)
- vas2 (AP-1 complex subunit sigma)
- psf2 (GINS complex subunit Psf2)
- ypt3 (Rab11 family GTPase Ypt3)
- rho4 (Rho family GTPase Rho4)
- asf1 (histone H3-H4 chaperone Asf1)
- bur6 (negative cofactor 2 complex subunit Bur6)
- lkh1 (dual-specificity)
- scs22 (VAMP/synaptobrevin-associated protein family protein)
- lam2 (guanyl-nucleotide exchange factor Lam2)
- iml1 (GATOR1-SEACIT GTPase activating complex subunit Iml1)
- mcm2 (MCM DNA helicase complex subunit Mcm2)
- spn4 (septin Spn4)
- spo9 (ER farnesyl pyrophosphate synthetase Erg20)
- ryh1 (Rab family GTPase Ryh1)

Phenotype: protein mislocalized to cytoplasm
A cell phenotype observed in which a protein that is not normally found in the cytoplasm is observed there.
Identifier: FYPO:0004842
Synonyms: ectopic protein localization to cytoplasm; protein mislocalised to cytoplasm
Parent terms: is a mislocalized protein
Child terms with annotated genes: protein mislocalized to cytoplasm during vegetative growth (122); abolished protein localization to plasma membrane, with protein mislocalized to cytoplasm, during glucose starvation (4); protein mislocalized to cytoplasm during glucose starvation (1); abolished protein localization to nucleus, with protein mislocalized to cytoplasm, during meiotic cell cycle (2)
